Organism: Homo sapiens
Source: Enrichr library Rare Diseases AutoRIF Gene Lists
Set type: genes associated with a disease
Resource: https://amp.pharm.mssm.edu/geneshot/

Genes (220):
ABO, ABR, ACE, ACE2, ADAR, ADARB1, AGT, AICDA, ANG, ANKRA2, APCS, APOB, APOBEC2, APOBEC3G, ARC, ARPC1B, ARSA, ATM, ATP1A1, ATP1B1, ATP7A, AXIN2, BAD, BBS1, BCL2,
BCR, BDNF, BECN1, BID, BIK, BMP4, BRCA1, BRCA2, BRPF1, BSND, C2, C3, C6, C7, C9orf72, CA1, CA2, CAD, CASP1, CASP3, CAV3, CBL, CBLB, CCDC8, CCL3,
CCR2, CCR5, CCS, CD14, CD2, CD34, CD4, CD5, CD68, CDH1, CFP, CHAT, CHD4, CHIA, CISD2, COIL, CREBBP, CRKL, CRP, CSF3R, CTC1, CTCF, CTNNA1, CTTN, CUL7,
CXCL1, CXCL2, CXCL5, CXCR1, CXCR2, CYP19A1, CYP1A2, DNAH5, EGFR, EIF4E, EIF4EBP2, EN2, EPHA7, FAS, FGF10, FH, FLCN, FMR1, FYB1, GAL, GALE, GAN, GCGR, GHR, GLI3,
GLIPR1, GREM1, GSK3B, HBA1, HDAC1, HDAC4, HDAC5, HIF1A, HMGB1, HNRNPK, HOXA13, HOXD13, HP, HTRA1, IGF2, IL10, IL11, IL6, INS, ITCH, ITGA8, KAT6A, KAT6B, KCNQ1, KISS1,
KY, LAGE3, LARS1, LAT, LBP, LEPR, LMBR1, LRP10, LRP4, LRP6, LUM, MARCO, MEFV, MEN1, MIP, MMP9, MOS, MPO, MSC, MSR1, MTOR, MTR, MVD, NMS, NODAL,
NOG, NPS, NPY1R, NUCLEOLIN, NUP98, OBSL1, OSGEP, PALB2, PCDH15, PCSK9, PLAT, PNPLA3, POMC, PRKCQ, PRKN, PRSS1, PTEN, PTPRD, PTPRF, PTPRS, PZP, RAB8A, RAN, REN, RFX5,
RFX7, RFXANK, RHO, RHOA, RIOX2, ROR2, RPE, SARS1, SCNN1A, SCT, SDHB, SHBG, SHH, SLC16A2, SLC25A15, SLC25A2, SMARCA4, SMARCAL1, SP1, SRI, STAT3, STK11, STS, TANK, TEN1,
TFAM, TG, TGFB1, TLE5, TNF, TNIP1, TP53RK, TPRKB, TTPA, TTR, TWIST1, TYR, VHL, WAC, WASL, WFS1, WIPF1, WNT1, ZAP70, ZBTB33

Gene set: Goodman syndrome
